Disease: vascular disease
Species: Caenorhabditis elegans
Database: Alliance of Genome Resources disease annotations
Description: A cardiovascular system disease that primarily affects the blood vessels which includes the arteries, veins and capillaries that carry blood to and from the heart.
Identifier: DOID:178
Synonyms: vascular diseases; vascular disorder; vascular tissue disease
Parent terms: is a cardiovascular system disease
Child terms with annotated genes: artery disease (918); ischemic colitis (2); thrombosis (50); retinal vasculopathy with cerebral leukodystrophy (1); hereditary arterial and articular multiple calcification syndrome (12); anterior ischemic optic neuropathy (4); varicocele (4); capillary disease (22); retinal vascular disease (99); hepatic vascular disease (51); ischemia (748); peripheral vascular disease (126); scimitar syndrome (2); vascular hemostatic disease (161); cerebrovascular disease (626); vasculitis (79); vein disease (24); Embolism and Thrombosis (52); Aneurysm (75); Reperfusion Injury (171); Angiomatosis (9); Veno-Occlusive Disease (6); Vascular Tissue Neoplasms (82); Myocardial Ischemia (371); vascular skin disease (67)
Further genes annotated only to more specific terms: 1222
Evidence codes: IEA electronic annotation

Associated genes (19):
- gsnl-1 (Gelsolin-like protein 1): implicated via orthology, IEA based on GSN (Hsa)
- grk-2 (G protein-coupled receptor kinase 2): marker via orthology, IEA based on Grk2 (Rno)
- pes-7 (Calponin-homology (CH) domain-containing protein): marker via orthology, IEA based on Iqgap1 (Rno)
- zmp-3 (Matrix metalloproteinase-C): implicated via orthology, IEA based on Mmp9 (Rno)
- emb-9 (Collagen alpha-1(IV) chain): implicated via orthology, IEA based on COL4A1 (Hsa)
- W01C8.5 (DM13 domain-containing protein): implicated via orthology, IEA based on THBD (Hsa)
- tag-290 (BPTI/Kunitz inhibitor domain-containing protein): marker via orthology, IEA based on TFPI (Hsa)
- K03B8.6 (uncharacterized protein): marker via orthology, IEA based on MMP9 (Hsa) | implicated via orthology, IEA based on Mmp9 (Rno)
- zmp-2 (Matrix metalloproteinase-B): implicated via orthology, IEA based on Mmp9 (Rno)
- epac-1 (Rap guanine nucleotide exchange factor 1): marker via orthology, IEA based on Rapgef3 (Rno)
- phac-1 (Phosphatase and actin regulator 2): implicated via orthology, IEA based on PHACTR1 (Hsa)
- cdc-14 (Tyrosine-protein phosphatase cdc-14): implicated via orthology, IEA based on CDC14 (Sce)
- acn-1 (Inactive angiotensin-converting enzyme-related protein): implicated via orthology, IEA based on Ace (Rno)
- zmp-5 (Peptidase metallopeptidase domain-containing protein): implicated via orthology, IEA based on MMP1 (Hsa), MMP14 (Hsa), MMP2 (Hsa)
- Y55F3BR.2 (BPTI/Kunitz inhibitor domain-containing protein;EB domain-containing protein): marker via orthology, IEA based on TFPI (Hsa)
- cri-2 (Putative metalloproteinase inhibitor tag-225): marker via orthology, IEA based on Timp1 (Rno)
- mlt-11 (Papilin): marker via orthology, IEA based on TFPI (Hsa)
- T06A4.1 (Peptidase M14 domain-containing protein;Zinc carboxypeptidase A 1): marker via orthology, IEA based on CPB2 (Hsa)
- F02D8.4 (Peptidase M14 domain-containing protein): marker via orthology, IEA based on CPB2 (Hsa)
